Organism: Homo sapiens
Source: ChEA3 tissue library, pancreas
Content: genes co-expressed with the factor in samples of this tissue

Co-expressed genes (300):
RP11-483G21.3 CTC-543D15.1 AC016712.1 AC009967.3 RP11-809N15.3 MTND4P30 AC010886.2 RP11-15G8.1 LRRC37A5P RP3-499B10.3 NANOGP1 CCNB3P1 RP11-346I3.2 HMGB1P39 FAM74A4 RP11-386I23.1 ZNF99 SLC36A2 OR1AB1P TDRD12 RPL12P13 RPL5P17 GPR83 GSDMA CIMIP5
GRM7 CATSPER2P1 RP5-859M6.1 ZNF969P RPS7P10 TMEM105 RPL29P25 BNIP3P37 GSTT4 ZNF492 HSP90AB7P AC083899.1 ANKRD30B AC019109.1 ADAM29 RHBG RPL21P135 RP11-334E6.2 AC005480.1 POU5F1B ANKRD45 RP11-157G21.2 ARHGAP42P4 CYP3A43 CTC-479C5.12
RP11-318G8.2 MEIOC CTD-2521M24.4 ASGR1 ZNF726 SLC52A1 RP1-296G17.3 EIF3EP2 CTSLP2 RP11-339B9.1 RP4-701O16.5 RBM22P2 RP11-428G5.7 MMACHC OAZ3 TEDDM1 TMPRSS11B RP11-1016B18.1 CIBAR1P2 RP11-570L14.1 AC074019.2 RPLP0P2 LEP RP11-362F19.2 RP11-119F7.3
ASB18 MS4A2 GS1-124K5.2 RPL7P41 PCDHB1 CFAP107 CD300LD RP11-310N16.1 AC156455.2 ELOCP33 AC005281.1 ZG16 AC005176.2 MKRN9P MAEL VENTXP4 RP11-183G22.1 IARS2P1 AC063976.7 RP11-358L22.2 IZUMO2 RP13-198D9.4 AC144530.1 RRN3P1 NLRP8
CTD-2547L16.3 CH17-60O17.11 IGHVII-44-2D RP11-294O2.1 OTUD6A ZYG11A AC111200.2 RP11-567M21.3 MTND2P12 MDS2 AKNAD1 ECT2L MYL10 RP11-77H9.1 GPR82 AC110926.4 SLC19A4P RP11-353N4.5 KIAA1210 ENPP6 GAPDHP72 USP29 AC010287.1 RP11-315D16.2 MIXL1
RP11-687F6.4 RP11-365F18.3 UNGP1 RP1-34L19.1 AC105339.1 HRH4 FAM124A PDZD7 RP11-58E21.1 AC012454.4 ATP1A4 CTC-539A10.7 RP11-124D2.7 CA6 CTB-167G5.6 RBM17P4 MTCO3P21 RP11-804M7.1 CTC-281F24.3 BTBD7P1 IGHVII-23-1 CRIPTO AP006285.1 AP006285.2 FRG2
RP11-343H5.4 ZNF286B NEK5 TNIP3 PKD2L2 RP11-762H8.2 Z97634.3 RP11-203F10.6 RPS6P20 DYRK4 AC074141.3 DCLRE1C BNIP3P28 LGI1 SLC36A3 H2BC26 RP11-264F23.1 EFCAB11 RPL7P9 TAT CCR4 TERB1 AL360294.1 AL353898.1 SLC35G5
WBP2NL ABHD1 CRIPTO3 PCBD2 RP5-1198O20.5 ZBTB25 SLC60A1 IDO2 RPS19P3 RP11-561B11.1 RP11-390M11.1 PRR23C AC129778.2 SLIRP-OT1 CNDP1 ADAM3A TSGA13 RP11-23E10.4 RP11-112N23.1 RP11-345K20.2 MAS1 RHOXF2 OLA1P2 RPL5P3 RPS2P1
MAGEB10 PNLIPP1 KRTAP9-6 RP11-820K3.3 YWHAQP5 ETFBKMT BNIP3P1 SCN2B ZNF716 MTCO1P25 PAAF1 RAD54L2 PMFBP1 RPS20P22 AL645728.1 RP11-2I17.1 ANGPT4 KLF17 STKLD1 CYP1A2 RPL12P32 RP11-466F5.6 FADS6 ANKUB1 LYPD5
LINC03042 SLC5A5 RP11-266I3.1 TMEM210 FNBP1P1 RP11-648O15.1 KRT18P59 AMD1P4 RP11-30K9.1 HMGB1P8 RP11-106M7.4 RP5-961K14.2 OLAH TMPRSS12 AL354828.1 WASHC2EP RPL5P32 RP11-248J23.5 MS4A10 ACTG1P9 FAM78B GTF2IP11 TRIM60 PMCHL1 RP11-383G10.3
CDC20B SUGT1P3 SPATA17 RP11-99A14.1 MRPS17P1 RPS11P6 AGBL2 SCN11A DDX55P1 AICDA AC002429.5 INGX AGBL4 RFTN2 RP11-231P20.2 ADIPOQ IGHVII-28-2 PPIE GPR37L1 CTD-3105H18.14 CDIN1 AC006509.7 TRIM72 HNRNPA1P6 TPSG1
RP11-624J6.2 UBE2L5 KRABD5 AC005086.1 ATP1B4 AC068044.1 RP11-383G6.4 TMEM239 CTB-134H23.3 RP1-228H13.1 URAHP RP11-507M3.1 RPS4XP1 MOBP ZSCAN4 AARD RPL3P7 RP5-994D16.11 CTD-3006G17.2 SLC51A RP11-118F2.2 RP11-360O19.5 MORN3 FTLP10 APOF

Transcription factor: ZIM3 (zinc finger imprinted 3)
